# beta-CCE

Organism: Homo sapiens
Source: DSigDB
Evidence: PubChem bioassay activity

Targets (3):
- HCRTR1 (hypocretin receptor 1)
- KLK7 (kallikrein related peptidase 7)
- TDP1 (tyrosyl-DNA phosphodiesterase 1): Potency 18.3564 uM
